Gene set: Esotropia
Species: Homo sapiens
Database: Harmonizome dataset DisGeNET Gene-Disease Associations
Description: Esotropia is a strabismus in which the eye turns inward toward the nose. (Human Disease Ontology, DOID_9840)
Link: https://www.disgenet.org/browser/0/1/0/C0014877
Set type: disease
Association: gene-disease associations curated from genetic association studies
Measurement: genetic association by data aggregation from genome-wide association and other genetic association studies

Genes (123):
DNMT3A COL6A1 B3GAT3 MRE11 MBD5 TCTN3 SLC2A1 NEXMIF COL6A3 AHCY ERCC2 CYB5R3 PGAP3 AHDC1 TFAP2A CYB5A CHST3 STIM1 KDM6B SOST PRR12 RORA RNASEH1 ELOVL6 MECP2
SLC18A3 MTHFS GET1 FOXG1 COL13A1 PIGY OFD1 PGAP2 ARID1B CPLANE1 MAGEL2 CHMP1A AGRN LGI4 ZSWIM6 SYT2 HUWE1 GRM1 CTNNB1 ASXL3 GNB1 FANCE TBC1D23 COL11A1 PIGV
NEUROD2 CHAT MPLKIP HMGB3 KIAA0753 AMMECR1 ERCC3 GMPPB TBX1 PMM2 VAMP1 ADAT3 UBA5 PIGT PIGW GTF2H5 PIGO CRB1 SON PDE6D ADNP KIF7 ATAD3A PIGL SLC25A1
KIDINS220 DDOST SLC5A7 PIGN GLRB TMEM216 UNC80 MIPEP AUTS2 ARHGAP31 SLC35A2 COL6A2 ST20-MTHFS IRF2BPL PEX5 FAM149B1 EBF3 KIF21A BLOC1S3 LAGE3 TENM3 GTF2E2 CLP1 GRID2 MYO9A
GBA1 KCNMA1 PURA TRIT1 DDX3X CACNA1A GATAD2B ADGRG1 ATOH7 ANKRD11 GNA14 RRM2B ALG9 RNF113A SNAP25 ZEB2 EMC1 TUBB3 IARS2 COL12A1 SLC9A6 PHGDH TBCK
